Gene set: respiratory system disease
Species: Homo sapiens
Database: Harmonizome dataset DISEASES Curated Gene-Disease Association Evidence Scores
Description: A disease of anatomical entity that located_in the respiratory system which extends from the nasal sinuses to the diaphragm. (Human Disease Ontology, DOID_1579)
Set type: disease
Association: gene-disease associations by integrating evidence from manual literature curation
Measurement: association by literature curation

Genes (19):
TSC2, IRAK3, DPP10, TBX21, SFTPC, TERT, FLCN, PTGDR, TSC1, PLA2G7, SFTPA2, ELMOD2, MICA, ORMDL3, CHI3L1, ADAM33, NPSR1, MUC7, SFTPA1
